# NLG919

Organism: Homo sapiens
Source: Probes & Drugs

Targets (5):
- CYP2B6 (cytochrome P450 family 2 subfamily B member 6): biochemical pActivity 5.23
- CYP2D6 (cytochrome P450 family 2 subfamily D member 6 (gene/pseudogene)): biochemical pActivity 5.66
- CYP3A4 (cytochrome P450 family 3 subfamily A member 4): biochemical pActivity 6.77
- IDO1 (indoleamine 2,3-dioxygenase 1): inhibitor; biochemical pActivity 8.24; cellular pActivity 6.9
- TDO2 (tryptophan 2,3-dioxygenase): inhibitor; biochemical pActivity 6.0
